Phenotype: late paralysis arrested elongation two fold
Species: Caenorhabditis elegans
Database: WormBase phenotype annotations
Description: In C. elegans, movement and elongation stop nearly simultaneously soon after the twofold stage of elongation. However, mutant embryos twitch at the one-and-a-half-fold stage of elongation, like control animals, and move as well as control animals at the two- fold stage.
Identifier: WBPhenotype:0001062
Parent terms: is a embryonic development variant

Genes whose perturbation gives this phenotype (4):
- ceh-13 (Homeobox protein ceh-13): (allele) WBPaper00003508
- emb-9 (Collagen alpha-1(IV) chain): (allele) WBPaper00001894
- let-2 (Collagen alpha-2(IV) chain): (allele) WBPaper00001894
- spon-1 (Spondin-1): (allele) WBPaper00032007
